# regulation of ion transport

Organism: Homo sapiens
Source: miEAA, miRPathDB GO Biological process mature

microRNAs (11):
hsa-miR-126-3p, hsa-miR-133b, hsa-miR-146a-5p, hsa-miR-196b-5p, hsa-miR-200c-3p, hsa-miR-206, hsa-miR-21-5p, hsa-miR-214-3p, hsa-miR-422a, hsa-miR-451a, hsa-miR-4710
